Disease: Oculo-dento-digital syndrome
Species: Homo sapiens
Database: DisGeNET, all sources
UMLS: C0812437
Class: Congenital Abnormality

Score 0.3 or more (4):
- GJA1 (gap junction protein alpha 1)
- PTCH1 (patched 1)
- PTCH2 (patched 2)
- SUFU (SUFU negative regulator of hedgehog signaling)

Score below 0.1, mostly text-mined (8):
- ADRA1D (adrenoceptor alpha 1D)
- BMP2 (bone morphogenetic protein 2)
- CYP1B1 (cytochrome P450 family 1 subfamily B member 1)
- EYA4 (EYA transcriptional coactivator and phosphatase 4)
- PLIN1 (perilipin 1)
- PLXNA2 (plexin A2)
- MMRN1 (multimerin 1)
- TWIST2 (twist family bHLH transcription factor 2)
